Organism: Caenorhabditis elegans
Source: WormBase phenotype annotations

Genes whose perturbation gives this phenotype (12):
- aph-2 (Nicastrin): (allele) WBPaper00002572
- clec-178 (C-type lectin domain-containing protein): (RNAi) WBPaper00024981
- dpl-1 (Transcription factor dpl-1): (RNAi) WBPaper00004634
- mes-1 (Protein mes-1): (allele) WB:WBVar00000461
- mex-1 (C3H1-type domain-containing protein): (allele) WBPaper00001584
- mex-3 (Growth-regulating factor;K Homology domain-containing protein): (allele) WBPaper00002572; (RNAi) WBPaper00005160
- mex-6 (Zinc finger protein mex-6): (RNAi) WBPaper00004634; (RNAi) WBPaper00005160
- mom-2 (Protein mom-2): (allele) WBPaper00002870
- pal-1 (Homeobox protein pal-1): (RNAi) WBPaper00024981
- skn-1 (BZIP domain-containing protein;Protein skinhead-1): (allele) WBPaper00001521; (RNAi) WBPaper00024981
- spn-4 (RRM domain-containing protein): (RNAi) WBPaper00005160
- wrm-1 (Armadillo repeat-containing protein wrm-1): (RNAi) WBPaper00027745

Phenotype: muscle excess
Animals exhibit a greater number of embryonic muscle cells compared to control.
Identifier: WBPhenotype:0000715
Parent terms: is a muscle system development variant; is a cell number increased; is a cell phenotype
